GO term: glomerular mesangial cell development
Species: Canis lupus familiaris
Database: Gene Ontology annotations
Description: The process whose specific outcome is the progression of a glomerular mesangial cell in the kidney over time, from its formation to the mature structure.
Identifier: GO:0072144
Parent terms: is a epithelial cell development; is a mesangial cell development; part of glomerular mesangial cell differentiation
Child terms with annotated genes: metanephric glomerular mesangial cell development (1)
Aspect: biological process
Evidence codes: IEA electronic annotation

Genes annotated directly (2):
- ACTA2 (actin alpha 2, smooth muscle): involved in, IEA
- NOTCH1 (notch receptor 1): involved in, IEA

Further genes annotated to more specific terms (1):
PDGFB
